Set: hsa-miR-1182
Species: Homo sapiens
Database: Harmonizome dataset TargetScan Predicted Nonconserved microRNA Targets
Description: microRNA 1182. microRNAs (miRNAs) are short (20-24 nt) non-coding RNAs that are involved in post-transcriptional regulation of gene expression in multicellular organisms by affecting both the stability and translation of mRNAs. miRNAs are transcribed by RNA polymerase II as part of capped and polyadenylated primary transcripts (pri-miRNAs) that can be either protein-coding or non-coding. The primary transcript is cleaved by the Drosha ribonuclease III enzyme to produce an approximately 70-nt stem-loop precursor miRNA (pre-miRNA), which is further cleaved by the cytoplasmic Dicer ribonuclease to generate the mature miRNA and antisense miRNA star (miRNA*) products. The mature miRNA is incorporated into a RNA-induced silencing complex (RISC), which recognizes target mRNAs through imperfect base pairing with the miRNA and most commonly results in translational inhibition or destabilization of the target mRNA. The RefSeq represents the predicted microRNA stem-loop. [provided by RefSeq, Sep 2009] (NCBI Entrez Gene Database, 100302132)
Link: http://www.targetscan.org/cgi-bin/targetscan/vert_70/targetscan.cgi?mirg=hsa-miR-1182
Set type: microRNA
Association: target gene-microRNA associations predicted using nonconserved miRNA seed sequences
Measurement: association by computational motif search

Genes (345):
RSPO4, APPBP2, ANKLE1, PKIA, TBX5, ATP5MG, SLC49A4, ANPEP, PPP1R3D, FANCD2, ZNF823, MRTFB, RAG2, UBQLN2, HBD, TLCD2, SIM2, AMIGO2, MECR, ANGPT2, ZNF776, TCP11L2, TRIM25, ZNF620, MTMR14,
KIF9, JTB, MTFR1L, SIAH3, OAF, SMR3B, VTA1, TMEM231, PNMA2, MRPL54, LEP, TC2N, TPD52L3, EIF2S1, NT5C1B, FBXO17, C12orf43, PRSS33, UBIAD1, ANKRD13C, GTSF1, FOXJ3, SNX32, VNN1, ZNF691,
PODNL1, MAP1LC3B, CGREF1, MSI2, CLCN4, SETD4, MTCH2, TMEM95, CUBN, INSM2, RCSD1, BRAF, RELN, NECTIN2, APRG1, HTR2A, NRIP3, AMMECR1, NEK8, MAP3K3, SYPL1, CHFR, ZNRF1, KRABD4, SLC30A4,
TCEA2, CAMKV, TGFA, ZNF384, PEX19, DORIP1, FBXO22, ASXL3, ADGRG6, ABCB10, VAT1, MGAT4A, TRAK1, CHRNA5, ERC1, USP38, MYEOV, BCL7C, HIBCH, ABCC12, PPP3CB, TMEM128, POLR1H, NIN, FOXL2NB,
SYNDIG1L, ADAP2, LCN10, ST8SIA5, CPXM2, ATP11B, SF3A3, EDN2, EIF2AK1, DCLK1, PAK4, UBXN1, MAMDC4, LDLR, PNKD, SLC25A44, ADGRG5, SHARPIN, TNFAIP1, C14orf180, CCDC198, POLE, MYD88, CACNA1B, TACC1,
TMEM217, MEAK7, UVRAG, MRPS26, IQCF6, IL1RAP, S100B, C1orf56, WDFY2, CHMP1B, SLC7A8, STAM2, WIPF3, IL22RA1, CIP2A, PHF20L1, ZNF627, SC5D, ZNRF3, PLAT, SLC22A4, SLC14A1, HSDL2, HSPB6, TSPYL5,
YWHAB, GRIK3, ADAMTS8, SIGLEC6, BLM, CCDC152, TMEM14C, GCLM, PABIR3, COPB1, FGGY, ABHD16A, PCDH11X, PABPC1, YTHDF1, CYP4F3, IFNA8, MYO5C, EXOC3L2, C2orf69, ZNF443, P2RY6, CYP4F2, PDZD9, MYH10,
ZNF799, CDC6, ACBD4, GPRC5A, CILK1, TMC7, MARVELD3, ZNF300, KRTAP24-1, ANO10, ACVR2A, HUS1B, CD47, CA2, NTN1, ATAD2, PIP4K2A, IGF1R, CHRNA2, TMEM154, BCL10, TTC3, ADAT1, COL6A2, KLK11,
EIF3A, KLHL27, GPX8, C1RL, MAPK12, PCDHA10, PCDHA13, CNTNAP5, GPR155, PRPF4, PCDHA3, PCDHA1, PCDHA6, PCDHA7, PCDHA4, PCDHA5, PCDHA9, ANKRD66, ABTB3, PCDHA8, PCDHA2, RTL10, OXTR, PMAIP1, TCF19,
PCDHAC1, ASPH, JPT2, TBC1D1, THEMIS2, PCDHAC2, VAV3, C2, TYRP1, PCDHA11, PCDHA12, PRDM1, SLC17A4, CLP1, RGS11, KRTAP4-9, C3orf62, HMG20A, RAG1, KRTAP4-7, NDRG4, ADAMTS2, STMP1, GABRR1, SYNPO,
TEX11, SPA17, ERMAP, MKRN3, CXCL12, SPOCK1, VPS26C, TMEM38A, CCP110, RECQL5, CBX1, TDP1, CFAP418, CCND2, MPV17L2, GFM1, CYP1A1, CNPY4, TTL, SLFN5, NOX4, MLXIP, TEX13B, ATG9A, NEFL,
C9orf57, TGFB3, TAOK3, TRMT10A, RDH11, B4GALT1, NFS1, ATF5, MLLT11, CTPS1, LALBA, EIF2AK4, RPA4, MXRA7, PSENEN, BMP7, STRADB, CHSY1, ANO4, TAFAZZIN, CHCHD1, SFTPD, APOBEC3D, FBXW8, KRT79,
KRTAP5-5, FCRL4, CCDC50, IFFO2, ACAD11, ARL15, ABCC6, HORMAD1, BKGD, PPFIA1, ZNF622, AKAP13, ABCC9, ALG9, PRICKLE2, PABPC3, OR4K1, SPTLC2, PDZD7, JADE1, CEP164, ACACB, OAS2, ARHGAP28, RPH3A,
PLEKHG2, KIDINS220, OLFML2A, ZNF266, ZNF343, GOLGA1, KIF14, KLK5, CIB1, AADAT, LIMD2, SLC4A8, SYT14, ACP7, LSM11, BAALC, ADAM33, LRRC8E, MGST3, RBM8A
